# Medullary sponge kidney

Organism: Homo sapiens
Source: Orphanet rare diseases and associated genes

A rare renal tract malformation characterized by dilated malformation of the medullary collecting ducts (typically bilateral), and associated with stone formation, renal colic, hematuria, urinary tract infection, nephrocalcinosis, calcium nephrolithiasis, pyelonephritis, hypercalciuria and hypocitraturia. The disease is associated with abnormal distal tubular functions.

Associated genes (1):
- HNF1B (HNF1 homeobox B): disease-causing germline mutation(s), PMID:33305128

Identifier: ORPHA:1309
Parent terms: is a Non-syndromic renal or urinary tract malformation; is a Genetic non-syndromic renal or urinary tract malformation
